GO term: eukaryotic translation initiation factor 4F complex
Species: Homo sapiens
Database: Gene Ontology annotations
Description: The eukaryotic translation initiation factor 4F complex is composed of eIF4E, eIF4A and eIF4G; it is involved in the recognition of the mRNA cap, ATP-dependent unwinding of the 5'-terminal secondary structure and recruitment of the mRNA to the ribosome.
Identifier: GO:0016281
Synonyms: cytoplasmic cap-binding complex; eIF-4F
Parent terms: is a RNA cap binding complex; part of cytoplasm
Aspect: cellular component
Evidence codes: IBA biological aspect of ancestor; IDA direct assay; IEA electronic annotation; NAS non-traceable author statement; TAS traceable author statement

Genes annotated directly (13):
- EIF4EBP3 (eukaryotic translation initiation factor 4E binding protein 3): part of, NAS PMID:9593750
- EIF4G1 (eukaryotic translation initiation factor 4 gamma 1): part of, NAS PMID:19239892; IDA PMID:25255371; TAS PMID:9857202; IBA
- EIF4E2 (eukaryotic translation initiation factor 4E family member 2): part of, IBA
- EIF4A1 (eukaryotic translation initiation factor 4A1): part of, NAS PMID:19239892; TAS PMID:9168945; IBA; IEA
- EIF4H (eukaryotic translation initiation factor 4H): part of, TAS PMID:9516461
- EIF4G2 (eukaryotic translation initiation factor 4 gamma 2): part of, IDA PMID:11943866; IBA
- EIF4A2 (eukaryotic translation initiation factor 4A2): part of, NAS PMID:19239892; TAS PMID:8521730; IBA; IEA
- EIF4B (eukaryotic translation initiation factor 4B): part of, TAS PMID:2390971
- EIF4E1B (eukaryotic translation initiation factor 4E family member 1B): part of, IBA
- EIF4E3 (eukaryotic translation initiation factor 4E family member 3): part of, IBA
- OTUD6B (OTU deubiquitinase 6B): colocalizes with, IDA PMID:27864334
- EIF4G3 (eukaryotic translation initiation factor 4 gamma 3): part of, NAS PMID:19239892; TAS PMID:9418880; IBA
- EIF4E (eukaryotic translation initiation factor 4E): part of, NAS PMID:19239892; IDA PMID:22578813; TAS PMID:3469651; IBA
